Organism: Homo sapiens
Source: miEAA, GO Annotations indirect mature

microRNAs (781):
hsa-miR-4518, hsa-miR-6778-3p, hsa-miR-4671-3p, hsa-miR-1304-5p, hsa-miR-6077, hsa-miR-3121-5p, hsa-miR-1305, hsa-miR-4311, hsa-miR-557, hsa-miR-146b-3p, hsa-miR-7106-5p, hsa-miR-1279, hsa-miR-93-5p, hsa-miR-660-3p, hsa-miR-335-5p, hsa-miR-6772-3p, hsa-miR-19a-5p, hsa-miR-3714, hsa-miR-501-5p, hsa-miR-196a-5p, hsa-miR-4654, hsa-miR-7152-5p, hsa-miR-548k, hsa-miR-1205, hsa-miR-505-5p,
hsa-miR-511-3p, hsa-miR-3169, hsa-miR-4768-5p, hsa-miR-6751-5p, hsa-miR-8055, hsa-miR-1324, hsa-miR-302a-5p, hsa-miR-548aa, hsa-miR-6079, hsa-miR-3622b-3p, hsa-miR-342-3p, hsa-miR-4716-3p, hsa-miR-1252-5p, hsa-miR-181d-5p, hsa-miR-562, hsa-miR-559, hsa-miR-450a-1-3p, hsa-miR-15a-5p, hsa-let-7c-3p, hsa-miR-518d-5p, hsa-miR-9500, hsa-miR-432-3p, hsa-miR-6876-5p, hsa-miR-619-5p, hsa-miR-5189-3p,
hsa-miR-4279, hsa-miR-211-3p, hsa-miR-942-3p, hsa-miR-6764-5p, hsa-miR-6733-5p, hsa-miR-5706, hsa-miR-4421, hsa-miR-4755-5p, hsa-miR-3976, hsa-miR-2052, hsa-miR-623, hsa-miR-4682, hsa-miR-548b-5p, hsa-miR-8059, hsa-miR-6780a-3p, hsa-miR-4722-5p, hsa-miR-598-3p, hsa-miR-1277-5p, hsa-miR-548y, hsa-miR-19b-2-5p, hsa-miR-548as-5p, hsa-miR-5698, hsa-miR-1260a, hsa-miR-1233-5p, hsa-miR-1911-5p,
hsa-miR-519c-3p, hsa-miR-2277-3p, hsa-miR-4786-5p, hsa-miR-3689c, hsa-miR-642b-5p, hsa-miR-4780, hsa-miR-646, hsa-miR-6753-5p, hsa-miR-29c-3p, hsa-miR-1292-5p, hsa-miR-212-5p, hsa-miR-518f-5p, hsa-miR-3977, hsa-miR-34b-3p, hsa-miR-8077, hsa-miR-6741-3p, hsa-miR-519e-5p, hsa-miR-548e-3p, hsa-miR-4722-3p, hsa-miR-4783-5p, hsa-miR-16-5p, hsa-miR-6721-5p, hsa-miR-4774-3p, hsa-miR-186-3p, hsa-miR-6735-5p,
hsa-miR-4538, hsa-miR-3686, hsa-miR-583, hsa-miR-4659a-3p, hsa-miR-6499-3p, hsa-miR-15b-5p, hsa-miR-6771-3p, hsa-miR-130b-3p, hsa-miR-193a-3p, hsa-miR-4644, hsa-miR-4688, hsa-miR-4684-5p, hsa-miR-548ba, hsa-miR-634, hsa-miR-935, hsa-miR-548am-5p, hsa-miR-34a-5p, hsa-miR-5685, hsa-miR-21-5p, hsa-miR-301a-5p, hsa-miR-3611, hsa-miR-6769b-3p, hsa-miR-6845-3p, hsa-miR-4711-5p, hsa-miR-7851-3p,
hsa-miR-148a-3p, hsa-miR-6722-3p, hsa-miR-32-5p, hsa-miR-548az-3p, hsa-miR-6513-3p, hsa-miR-1208, hsa-miR-4428, hsa-miR-122b-3p, hsa-miR-6809-5p, hsa-miR-4736, hsa-miR-2467-3p, hsa-miR-5194, hsa-miR-7849-3p, hsa-miR-5692a, hsa-miR-142-5p, hsa-miR-192-5p, hsa-miR-4253, hsa-miR-4290, hsa-miR-3925-5p, hsa-miR-196b-5p, hsa-miR-340-5p, hsa-miR-7111-3p, hsa-miR-4469, hsa-miR-6836-3p, hsa-miR-4695-5p,
hsa-miR-30b-5p, hsa-miR-153-3p, hsa-miR-125b-5p, hsa-miR-520g-5p, hsa-miR-564, hsa-miR-204-3p, hsa-miR-6834-5p, hsa-miR-4649-3p, hsa-miR-210-3p, hsa-miR-7113-3p, hsa-miR-4530, hsa-miR-3672, hsa-miR-6780a-5p, hsa-miR-424-5p, hsa-miR-6799-3p, hsa-miR-495-3p, hsa-miR-4793-3p, hsa-miR-548ac, hsa-miR-5695, hsa-miR-548o-3p, hsa-miR-374c-5p, hsa-miR-7111-5p, hsa-miR-4708-3p, hsa-miR-548ap-5p, hsa-miR-4680-5p,
hsa-miR-3183, hsa-miR-7-5p, hsa-miR-4466, hsa-miR-7843-5p, hsa-miR-3160-5p, hsa-miR-4646-5p, hsa-miR-4784, hsa-miR-302c-5p, hsa-miR-4763-3p, hsa-miR-6883-5p, hsa-miR-505-3p, hsa-miR-4284, hsa-miR-509-3-5p, hsa-miR-6516-3p, hsa-miR-943, hsa-miR-548ab, hsa-miR-30c-1-3p, hsa-miR-1261, hsa-miR-595, hsa-miR-6779-5p, hsa-miR-6866-3p, hsa-miR-17-5p, hsa-miR-4256, hsa-miR-320d, hsa-miR-1297,
hsa-miR-7976, hsa-miR-3918, hsa-miR-382-5p, hsa-miR-4320, hsa-miR-502-5p, hsa-miR-6881-3p, hsa-miR-5590-3p, hsa-miR-7151-3p, hsa-miR-633, hsa-miR-3148, hsa-miR-6833-3p, hsa-miR-514a-5p, hsa-miR-6827-5p, hsa-miR-6829-3p, hsa-miR-30e-5p, hsa-miR-301b-3p, hsa-miR-31-5p, hsa-miR-27b-3p, hsa-miR-6738-5p, hsa-miR-363-3p, hsa-miR-30a-5p, hsa-miR-3160-3p, hsa-miR-6848-5p, hsa-miR-6878-5p, hsa-miR-890,
hsa-miR-6088, hsa-miR-6808-5p, hsa-miR-6814-5p, hsa-miR-3928-3p, hsa-miR-495-5p, hsa-miR-154-5p, hsa-miR-3689b-3p, hsa-miR-6814-3p, hsa-miR-518e-5p, hsa-miR-375-3p, hsa-miR-5582-3p, hsa-miR-7112-3p, hsa-miR-19a-3p, hsa-miR-6719-3p, hsa-miR-6736-3p, hsa-miR-3142, hsa-miR-5193, hsa-miR-670-3p, hsa-miR-590-3p, hsa-miR-5590-5p, hsa-miR-6727-3p, hsa-miR-423-5p, hsa-miR-4714-5p, hsa-miR-302a-3p, hsa-miR-4496,
hsa-miR-6873-3p, hsa-miR-186-5p, hsa-miR-218-5p, hsa-miR-4660, hsa-miR-222-3p, hsa-miR-578, hsa-miR-5589-3p, hsa-miR-519c-5p, hsa-miR-6754-5p, hsa-let-7e-5p, hsa-miR-4251, hsa-miR-4668-5p, hsa-miR-4252, hsa-miR-1914-5p, hsa-miR-3127-5p, hsa-miR-548ap-3p, hsa-miR-193b-3p, hsa-miR-7157-5p, hsa-miR-3665, hsa-miR-3189-3p, hsa-miR-3960, hsa-miR-2053, hsa-miR-1273h-5p, hsa-miR-7703, hsa-miR-548i,
hsa-miR-1909-3p, hsa-miR-6505-5p, hsa-miR-452-5p, hsa-miR-3975, hsa-miR-5003-5p, hsa-miR-323a-3p, hsa-miR-4448, hsa-miR-589-3p, hsa-miR-4295, hsa-miR-548ay-3p, hsa-miR-5008-5p, hsa-miR-143-3p, hsa-miR-1207-5p, hsa-miR-6089, hsa-miR-8076, hsa-miR-30c-5p, hsa-miR-7110-3p, hsa-miR-6086, hsa-miR-6513-5p, hsa-miR-3680-3p, hsa-miR-6892-3p, hsa-miR-19b-1-5p, hsa-miR-92b-3p, hsa-miR-4514, hsa-miR-2276-5p,
hsa-miR-4733-3p, hsa-miR-940, hsa-miR-6873-5p, hsa-miR-512-3p, hsa-miR-6760-3p, hsa-miR-3119, hsa-miR-6734-5p, hsa-miR-3122, hsa-miR-30c-2-3p, hsa-miR-3136-5p, hsa-miR-383-5p, hsa-miR-655-3p, hsa-miR-500a-5p, hsa-miR-548c-5p, hsa-miR-4268, hsa-miR-4282, hsa-miR-4446-5p, hsa-miR-1915-3p, hsa-miR-92a-1-5p, hsa-miR-3184-5p, hsa-miR-522-5p, hsa-miR-4777-5p, hsa-miR-7-2-3p, hsa-miR-6744-5p, hsa-miR-548p,
hsa-let-7f-5p, hsa-miR-874-3p, hsa-miR-92a-3p, hsa-miR-548ar-3p, hsa-miR-4524a-3p, hsa-miR-1266-5p, hsa-miR-4728-5p, hsa-miR-1237-5p, hsa-miR-4470, hsa-miR-4453, hsa-miR-3689a-3p, hsa-miR-585-5p, hsa-miR-142-3p, hsa-miR-519b-5p, hsa-miR-4692, hsa-miR-1292-3p, hsa-miR-548d-3p, hsa-miR-548w, hsa-miR-887-5p, hsa-miR-508-5p, hsa-miR-6788-5p, hsa-miR-29b-1-5p, hsa-miR-6888-3p, hsa-miR-4662a-3p, hsa-miR-103a-2-5p,
hsa-miR-6875-3p, hsa-miR-185-5p, hsa-miR-4782-5p, hsa-miR-10a-5p, hsa-miR-320b, hsa-miR-6884-5p, hsa-miR-8072, hsa-miR-3161, hsa-miR-548f-3p, hsa-miR-6841-3p, hsa-let-7b-5p, hsa-miR-3065-3p, hsa-miR-1283, hsa-miR-3667-3p, hsa-miR-6867-3p, hsa-miR-6871-3p, hsa-miR-4287, hsa-miR-665, hsa-miR-4662a-5p, hsa-miR-548z, hsa-miR-581, hsa-miR-1915-5p, hsa-miR-891b, hsa-miR-570-3p, hsa-miR-339-5p,
hsa-miR-4750-3p, hsa-miR-107, hsa-miR-615-3p, hsa-miR-3617-5p, hsa-miR-657, hsa-miR-8054, hsa-miR-548aq-5p, hsa-miR-6862-5p, hsa-miR-4667-3p, hsa-miR-548j-5p, hsa-miR-4742-3p, hsa-miR-1253, hsa-miR-1260b, hsa-miR-6858-5p, hsa-miR-6864-3p, hsa-miR-519a-5p, hsa-miR-5006-3p, hsa-let-7a-2-3p, hsa-miR-5699-3p, hsa-miR-548g-5p, hsa-miR-1271-5p, hsa-miR-548o-5p, hsa-miR-4693-3p, hsa-miR-10a-3p, hsa-miR-4537,
hsa-miR-6769a-5p, hsa-miR-206, hsa-miR-181b-5p, hsa-miR-1245b-5p, hsa-miR-24-3p, hsa-miR-6840-3p, hsa-miR-548a-5p, hsa-miR-188-5p, hsa-miR-150-5p, hsa-miR-6864-5p, hsa-miR-5089-5p, hsa-miR-4456, hsa-miR-4685-3p, hsa-miR-548t-3p, hsa-miR-6879-5p, hsa-miR-619-3p, hsa-miR-3978, hsa-miR-4424, hsa-miR-5700, hsa-miR-205-5p, hsa-miR-6802-5p, hsa-miR-103a-3p, hsa-miR-7112-5p, hsa-miR-518c-5p, hsa-miR-3163,
hsa-miR-5047, hsa-miR-3910, hsa-miR-642a-5p, hsa-miR-4468, hsa-miR-6734-3p, hsa-miR-1914-3p, hsa-miR-183-5p, hsa-miR-548ag, hsa-miR-519d-5p, hsa-miR-296-5p, hsa-miR-1323, hsa-miR-3659, hsa-miR-3150b-3p, hsa-miR-570-5p, hsa-miR-3612, hsa-miR-4659b-3p, hsa-miR-4696, hsa-miR-4465, hsa-miR-4646-3p, hsa-miR-4769-5p, hsa-miR-671-3p, hsa-miR-548a-3p, hsa-miR-520f-3p, hsa-miR-1911-3p, hsa-miR-6791-5p,
hsa-miR-302c-3p, hsa-miR-30b-3p, hsa-miR-933, hsa-miR-6507-3p, hsa-miR-3664-3p, hsa-miR-4802-3p, hsa-miR-4471, hsa-miR-548h-3p, hsa-miR-6870-3p, hsa-miR-1294, hsa-miR-892c-3p, hsa-miR-4756-5p, hsa-miR-4326, hsa-let-7a-5p, hsa-miR-1250-3p, hsa-miR-654-5p, hsa-miR-760, hsa-miR-1276, hsa-miR-1976, hsa-miR-5585-5p, hsa-miR-92a-2-5p, hsa-miR-6765-5p, hsa-miR-3156-3p, hsa-miR-4779, hsa-miR-6728-5p,
hsa-miR-5007-5p, hsa-miR-593-5p, hsa-miR-744-5p, hsa-miR-4723-5p, hsa-miR-7856-5p, hsa-miR-106b-3p, hsa-miR-4773, hsa-miR-3913-5p, hsa-miR-122-5p, hsa-miR-129-5p, hsa-miR-6800-5p, hsa-miR-548ad-5p, hsa-miR-586, hsa-miR-4766-3p, hsa-miR-362-3p, hsa-miR-4676-3p, hsa-miR-6780b-3p, hsa-miR-4772-5p, hsa-miR-523-5p, hsa-miR-3666, hsa-miR-6842-5p, hsa-miR-4270, hsa-miR-556-3p, hsa-miR-5687, hsa-miR-548aw,
hsa-miR-188-3p, hsa-miR-378j, hsa-miR-1910-3p, hsa-miR-26b-5p, hsa-miR-5187-5p, hsa-miR-449a, hsa-miR-4770, hsa-miR-486-3p, hsa-miR-6838-3p, hsa-miR-373-3p, hsa-miR-579-3p, hsa-miR-4689, hsa-miR-6794-5p, hsa-miR-504-5p, hsa-miR-6839-5p, hsa-miR-21-3p, hsa-miR-1288-3p, hsa-miR-545-5p, hsa-miR-4760-3p, hsa-miR-4690-3p, hsa-miR-328-3p, hsa-miR-6835-5p, hsa-miR-454-3p, hsa-miR-548ai, hsa-miR-6785-5p,
hsa-miR-548bb-5p, hsa-miR-4452, hsa-miR-137-3p, hsa-miR-5696, hsa-miR-3120-3p, hsa-miR-648, hsa-miR-548h-5p, hsa-miR-1281, hsa-miR-4678, hsa-miR-425-5p, hsa-miR-4693-5p, hsa-miR-1227-3p, hsa-miR-6887-5p, hsa-miR-526a-5p, hsa-miR-3153, hsa-miR-6778-5p, hsa-miR-519b-3p, hsa-miR-6509-5p, hsa-miR-125a-5p, hsa-miR-876-5p, hsa-miR-3620-3p, hsa-miR-512-5p, hsa-miR-301a-3p, hsa-miR-8085, hsa-miR-324-5p,
hsa-miR-488-5p, hsa-miR-490-5p, hsa-miR-1255a, hsa-miR-8066, hsa-miR-4768-3p, hsa-miR-301b-5p, hsa-miR-4292, hsa-miR-4709-3p, hsa-miR-4755-3p, hsa-miR-203a-3p, hsa-miR-4441, hsa-miR-4697-5p, hsa-miR-6506-5p, hsa-miR-552-3p, hsa-miR-4670-3p, hsa-miR-6803-5p, hsa-miR-3667-5p, hsa-miR-329-3p, hsa-miR-3915, hsa-miR-3934-5p, hsa-miR-888-5p, hsa-miR-6821-5p, hsa-miR-613, hsa-miR-29a-3p, hsa-miR-2276-3p,
hsa-miR-6872-5p, hsa-miR-493-3p, hsa-miR-6779-3p, hsa-miR-6504-3p, hsa-miR-4260, hsa-miR-877-3p, hsa-miR-4310, hsa-miR-320c, hsa-miR-4467, hsa-miR-6511a-5p, hsa-miR-6731-5p, hsa-miR-6747-3p, hsa-miR-1193, hsa-miR-490-3p, hsa-miR-515-5p, hsa-miR-4304, hsa-miR-1-3p, hsa-miR-32-3p, hsa-miR-4639-5p, hsa-miR-548ak, hsa-miR-548an, hsa-miR-3185, hsa-miR-548ae-5p, hsa-miR-6752-5p, hsa-miR-369-3p,
hsa-miR-6750-3p, hsa-miR-4473, hsa-miR-4328, hsa-miR-140-3p, hsa-miR-663a, hsa-miR-6126, hsa-miR-22-3p, hsa-miR-6816-3p, hsa-miR-377-5p, hsa-miR-5571-5p, hsa-miR-26a-5p, hsa-miR-19b-3p, hsa-miR-1290, hsa-miR-181a-5p, hsa-miR-3664-5p, hsa-miR-3173-5p, hsa-miR-1468-3p, hsa-miR-4767, hsa-miR-4488, hsa-miR-4726-3p, hsa-miR-382-3p, hsa-miR-548au-5p, hsa-miR-10b-3p, hsa-miR-3622b-5p, hsa-miR-6799-5p,
hsa-miR-6795-5p, hsa-miR-1228-3p, hsa-miR-548ar-5p, hsa-miR-877-5p, hsa-miR-4294, hsa-miR-5192, hsa-miR-106a-3p, hsa-miR-550b-2-5p, hsa-miR-548av-5p, hsa-miR-4758-3p, hsa-miR-3929, hsa-miR-7-1-3p, hsa-miR-4721, hsa-miR-96-3p, hsa-miR-1827, hsa-miR-548x-5p, hsa-miR-6846-5p, hsa-miR-6838-5p, hsa-miR-4687-5p, hsa-miR-4478, hsa-miR-4316, hsa-miR-653-5p, hsa-miR-6739-5p, hsa-miR-8080, hsa-miR-7110-5p,
hsa-miR-599, hsa-miR-767-3p, hsa-miR-5682, hsa-miR-1255b-5p, hsa-miR-6806-3p, hsa-miR-3167, hsa-miR-6516-5p, hsa-miR-4778-3p, hsa-miR-6124, hsa-miR-675-5p, hsa-miR-6765-3p, hsa-miR-6770-5p, hsa-miR-6836-5p, hsa-miR-29b-3p, hsa-miR-3120-5p, hsa-miR-548d-5p, hsa-miR-149-5p, hsa-miR-548b-3p, hsa-miR-195-5p, hsa-miR-497-5p, hsa-miR-548bb-3p, hsa-miR-3613-3p, hsa-miR-6132, hsa-miR-4649-5p, hsa-miR-149-3p,
hsa-miR-519a-3p, hsa-miR-6748-3p, hsa-miR-410-3p, hsa-miR-4739, hsa-miR-7158-5p, hsa-miR-580-3p, hsa-miR-885-3p, hsa-miR-124-3p, hsa-miR-8062, hsa-miR-4699-3p, hsa-miR-6867-5p, hsa-miR-25-3p, hsa-miR-5697, hsa-miR-3928-5p, hsa-miR-455-3p, hsa-miR-3123, hsa-miR-4257, hsa-miR-5197-3p, hsa-miR-3166, hsa-miR-181c-5p, hsa-miR-539-5p, hsa-miR-7160-5p, hsa-miR-1321, hsa-miR-6870-5p, hsa-miR-548av-3p,
hsa-miR-637, hsa-miR-485-5p, hsa-miR-4632-5p, hsa-miR-8485, hsa-miR-6791-3p, hsa-miR-1301-3p, hsa-miR-4476, hsa-miR-367-3p, hsa-miR-6852-5p, hsa-miR-96-5p, hsa-miR-4436b-3p, hsa-miR-4485-5p, hsa-miR-664a-3p, hsa-miR-3622a-3p, hsa-miR-6743-5p, hsa-miR-4429, hsa-miR-30d-5p, hsa-let-7g-3p, hsa-miR-541-3p, hsa-miR-129-1-3p, hsa-miR-6769b-5p, hsa-miR-296-3p, hsa-miR-548aj-5p, hsa-miR-130a-3p, hsa-miR-5688,
hsa-miR-4280, hsa-miR-506-3p, hsa-miR-6729-5p, hsa-miR-548at-3p, hsa-miR-1226-5p, hsa-miR-1972, hsa-miR-6792-5p, hsa-miR-100-5p, hsa-miR-7113-5p, hsa-miR-548f-5p, hsa-miR-650, hsa-miR-4495, hsa-miR-510-5p, hsa-miR-602, hsa-miR-4323, hsa-miR-383-3p, hsa-miR-4650-5p, hsa-miR-6849-3p, hsa-miR-548l, hsa-miR-4306, hsa-miR-7977, hsa-miR-548ay-5p, hsa-miR-1224-3p, hsa-miR-625-5p, hsa-miR-155-5p,
hsa-miR-4729, hsa-miR-5580-3p, hsa-miR-4439, hsa-miR-3616-3p, hsa-miR-3646, hsa-miR-641, hsa-miR-664b-3p, hsa-miR-874-5p, hsa-miR-1295b-3p, hsa-miR-1246, hsa-miR-450b-5p, hsa-miR-548c-3p, hsa-miR-4747-3p, hsa-miR-507, hsa-miR-4797-5p, hsa-miR-520c-5p, hsa-miR-6817-3p, hsa-miR-215-5p, hsa-miR-3152-5p, hsa-miR-320a-3p, hsa-let-7i-5p, hsa-miR-4723-3p, hsa-miR-196a-3p, hsa-miR-769-5p, hsa-miR-3675-3p,
hsa-miR-548as-3p, hsa-miR-6507-5p, hsa-miR-6882-5p, hsa-miR-6893-5p, hsa-miR-1322, hsa-miR-493-5p

microRNA set: spindle microtubule (GO:0005876)
